Curated Gene Ontology annotations of one organism
Evidence codes: ISS sequence or structural similarity

nucleus (cellular component, GO:0005634)
- P27199 (Leghemoglobin): located in, ISS

Organism: Psophocarpus tetragonolobus
